# cell junction

Organism: Homo sapiens
Source: Harmonizome dataset GO Cellular Component Annotations 2015
Set type: cellular component

A cellular component that forms a specialized region of connection between two cells or between a cell and the extracellular matrix. At a cell junction, anchoring proteins extend through the plasma membrane to link cytoskeletal proteins in one cell to cytoskeletal proteins in neighboring cells or to proteins in the extracellular matrix. (Gene Ontology, GO_0030054)

Genes (1090):
AATF, ABCB11, ABCB4, ABCC2, ABI1, ACHE, ACTB, ACTC1, ACTN1, ACTN2, ACTN3, ACTN4, ACTR2, ACTR3, ADA, ADAM10, ADAM15, ADAM17, ADAM9, ADCYAP1R1, ADD1, ADD3, ADGRB1, ADGRE5, ADGRL1,
AFAP1, AFAP1L1, AFDN, AGRN, AHI1, AHNAK, AIF1L, AJAP1, AJUBA, AKAP12, AKAP6, AKT1, ALCAM, AMOT, AMOTL1, AMOTL2, AMPH, AMTN, ANK2, ANK3, ANKAR, ANKRD23, ANKS1B, ANO7, ANXA1,
ANXA5, ANXA6, AOC1, APBB1IP, APC, APP, AQP3, AQP4, AQP7, ARC, ARF1, ARF6, ARFGEF2, ARHGAP17, ARHGAP21, ARHGAP22, ARHGAP24, ARHGAP26, ARHGAP31, ARHGAP32, ARHGAP4, ARHGAP44, ARHGEF18, ARHGEF2, ARHGEF6,
ARHGEF7, ARPC1B, ARPC2, ARPC3, ARPC5, ARPC5L, ARVCF, ASAP3, ASH1L, ATAD1, ATAT1, ATCAY, ATN1, ATP1B1, ATP2B2, ATP6V0A2, ATP6V0C, B2M, B4GALT1, BAIAP2L2, BASP1, BCAR1, BCAS2, BCL2L1, BCR,
BIN2, BRSK1, BSG, BSN, BSPRY, C2CD4B, CABP1, CACNG5, CACNG8, CADM1, CADM2, CADM3, CADPS, CADPS2, CALB2, CALR, CAMK2A, CAMK2N1, CAMSAP3, CAP1, CAPN1, CAPN2, CAPN5, CARMIL2, CASK,
CASS4, CAT, CAV1, CAV2, CAV3, CBLN1, CBLN3, CBLN4, CCDC85C, CCND1, CCNL2, CD151, CD2, CD2AP, CD3E, CD44, CD46, CD53, CD59, CD81, CD9, CD99, CD99L2, CDC42, CDC42BPA,
CDC42BPB, CDC42EP1, CDH1, CDH13, CDH2, CDH24, CDH3, CDH5, CDHR2, CDK16, CDK4, CDK5, CDK5RAP2, CDSN, CEP68, CFAP418, CFL1, CGN, CGNL1, CHP1, CHRM1, CHRM2, CHRM3, CHRM4, CHRM5,
CHRNA1, CHRNA10, CHRNA2, CHRNA3, CHRNA4, CHRNA5, CHRNA6, CHRNA9, CHRNB1, CHRNB2, CHRNB3, CHRNB4, CHRND, CHRNE, CHRNG, CIB2, CLCA2, CLDN1, CLDN10, CLDN11, CLDN12, CLDN14, CLDN15, CLDN16, CLDN17,
CLDN18, CLDN19, CLDN2, CLDN20, CLDN22, CLDN23, CLDN24, CLDN25, CLDN3, CLDN4, CLDN5, CLDN6, CLDN7, CLDN8, CLDN9, CLIC4, CLMP, CLSTN1, CLTC, CNIH2, CNIH3, CNKSR1, CNN1, CNN2, CNN3,
CNTNAP4, COL13A1, COL17A1, COLQ, COP1, COPS4, COPS5, CORO1A, CORO1B, CORO1C, CPEB1, CPLX3, CPLX4, CPT1C, CRB3, CRIPT, CSK, CSPG4, CSRP1, CSRP2, CTBP2, CTNNA1, CTNNA2, CTNNA3, CTNNB1,
CTNND1, CTNND2, CTTN, CXADR, CXCR4, CYFIP1, CYFIP2, CYTH1, DAB2, DACT1, DAG1, DBN1, DBNL, DCAF6, DCP2, DDB2, DDI2, DDR2, DEF6, DENND1A, DES, DISC1, DIXDC1, DLC1, DLG1,
DLG2, DLG3, DLG4, DLG5, DLGAP1, DLGAP2, DLGAP3, DMD, DMXL2, DNAJA3, DNM1L, DNM2, DNMBP, DOC2A, DOCK7, DOK7, DPEP1, DPP4, DSC1, DSC2, DSC3, DSG1, DSG2, DSG3, DSG4,
DSP, DST, DSTYK, DTNA, DTNBP1, EBAG9, ECT2, EFNB2, EGFLAM, EGFR, EHD3, EMB, ENAH, ENG, EPB41L2, EPB41L3, EPB41L5, EPCAM, EPHA2, EPHA4, EPS8, ERBIN, ERC2, ESAM, EVL,
EVPL, EZR, F11R, FAAP20, FAIM2, FAP, FARP1, FAT1, FAT2, FBF1, FBLIM1, FBLN7, FBP2, FBXO45, FBXO8, FER, FERMT1, FERMT2, FERMT3, FES, FGF13, FGFR3, FGFR4, FGFRL1, FHL1,
FHL2, FHL3, FLCN, FLII, FLNA, FLNB, FLNC, FLOT1, FLOT2, FLRT2, FLT1, FMN1, FNDC1, FOCAD, FRMD4A, FRMD6, FRMPD2, FRRS1L, FRS2, FSCN1, FZD1, FZD2, FZD4, FZD5, G3BP1,
GABBR1, GABBR2, GABRA1, GABRA2, GABRA3, GABRA4, GABRA5, GABRA6, GABRB1, GABRB2, GABRB3, GABRD, GABRE, GABRG1, GABRG2, GABRG3, GABRP, GABRQ, GABRR1, GABRR2, GABRR3, GAD2, GAK, GAP43, GDI2,
GID8, GIT1, GIT2, GJA1, GJA4, GJA5, GJB3, GJC1, GLRA1, GLRA2, GLRA3, GLRA4, GLRB, GNA12, GNA13, GNB2, GOPC, GPER1, GPHN, GPR142, GRB2, GRB7, GRHL2, GRIA1, GRIA2,
GRIA3, GRIA4, GRID1, GRID2, GRID2IP, GRIK1, GRIK2, GRIK3, GRIK4, GRIK5, GRIN1, GRIN2A, GRIN2B, GRIN2C, GRIN2D, GRIN3A, GRIN3B, GRIP1, GRK5, GRM2, GSG1L, GSN, GTF2A2, GTF2F1, HACD3,
HAP1, HCK, HCRT, HEG1, HEPACAM, HIKESHI, HMCN1, HMGA1, HNRNPK, HOMER1, HOMER2, HOMER3, HOXC5, HPN, HSP90B1, HSPA5, HSPA8, HSPA9, HSPB1, HSPG2, HTR2B, HTR3A, HYOU1, ICA1, ICAM1,
IFI30, IGF2R, IGLON5, IGSF5, IGSF9, ILK, IMPDH1, IQGAP1, IQGAP3, IQSEC2, IQSEC3, IRF2, ITGA1, ITGA11, ITGA2, ITGA2B, ITGA3, ITGA4, ITGA5, ITGA6, ITGA7, ITGA8, ITGAL, ITGAV, ITGB1,
ITGB1BP1, ITGB3, ITGB4, ITGB5, ITK, ITSN1, JAK1, JAM2, JAM3, JAML, JCAD, JMY, JUP, KAZN, KCNA1, KCNA2, KCNA5, KCNAB2, KCND2, KCNJ11, KCNJ2, KCNJ4, KCTD12, KCTD16, KCTD8,
KDF1, KDM4B, KDR, KIF22, KIF23, KIFC3, KIRREL1, KIRREL2, KIT, KLHL17, KRAS, KRIT1, KRT8, L1CAM, LAMA1, LAMTOR3, LAP3, LASP1, LAT, LAYN, LCK, LCP1, LCP2, LDLRAD3, LGI1,
LGI3, LIG4, LIM2, LIMA1, LIMD1, LIMK1, LIMS1, LIMS2, LIN7A, LIN7B, LIN7C, LMLN, LMO7, LPP, LPXN, LRFN1, LRFN2, LRFN3, LRP1, LRRC4, LRRC4B, LRRC4C, LRRC7, LRRK2, LRRTM1,
LRRTM2, LRRTM3, LRRTM4, LSAMP, LZTS1, LZTS3, MAGI1, MAGI2, MAGI3, MAP1B, MAP1S, MAP2K1, MAP2K2, MAPK1, MAPK3, MARCKS, MARVELD2, MARVELD3, MCAM, MCRS1, MDC1, MFF, MICALL2, MINK1, MIOS,
MIP, MISP, MLC1, MME, MMP14, MPDZ, MPP7, MPRIP, MPST, MPZL1, MRC2, MRPL46, MRPS18B, MSN, MTDH, MTSS1, MUSK, MYADM, MYH1, MYH2, MYH6, MYH7, MYH9, MYLK, MYO1E,
NACC1, NCK1, NCKAP1, NCS1, NCSTN, NDRG1, NECTIN1, NECTIN2, NECTIN3, NECTIN4, NEDD9, NEGR1, NETO1, NEU1, NEURL1, NEURL2, NEXN, NF2, NFASC, NFIA, NHERF2, NHS, NIBAN2, NLGN1, NLGN2,
NLGN3, NLGN4X, NLGN4Y, NMT1, NOX1, NOX4, NPHP1, NPHP4, NPHS1, NPHS2, NPM1, NRAP, NRIP1, NRN1, NRP1, NRXN1, NSMF, NTM, NUMB, NUP214, OBSL1, OCLN, OLFM1, OLFM2, OLFM3,
OPCML, OPHN1, OPRM1, OSBP, OTOF, OXTR, P2RX4, P2RX6, P2RX7, P4HB, PABPC1, PACSIN1, PACSIN2, PAK1, PAK4, PALLD, PALS1, PANX1, PANX2, PANX3, PARD3, PARD3B, PARD6A, PARD6B, PARD6G,
PARVA, PARVB, PARVG, PATJ, PCBP2, PCDH1, PCDH12, PCDH8, PCDH9, PCLO, PDCD6IP, PDGFRB, PDIA3, PDLIM1, PDLIM2, PDLIM5, PDLIM7, PDPK1, PDZD11, PDZD2, PEAK1, PECAM1, PERP, PFN1, PGM5,
PHACTR1, PI4K2A, PI4KA, PIANP, PICK1, PIK3R1, PIKFYVE, PIP5K1A, PIP5K1C, PJA2, PKD2, PKDCC, PKN2, PKP1, PKP2, PKP3, PKP4, PLAU, PLAUR, PLCG1, PLEC, PLEKHA7, PLEKHG5, PLPP3, PLXDC1,
PMP22, PNMA1, PNN, PODXL, POF1B, POPDC1, PPFIA1, PPFIBP1, PPIA, PPIB, PPL, PPP1CB, PPP1CC, PPP1R12A, PPP1R13L, PPP1R9A, PPP1R9B, PRIMA1, PRKAR2A, PRKCD, PRKCG, PRKCH, PRKCI, PRKCZ, PRKD1,
PROCR, PRR7, PRRT1, PRRT2, PRUNE1, PSD, PSD2, PSD3, PSD4, PSMC1, PTK2, PTK2B, PTK7, PTPN12, PTPN6, PTPRC, PTPRJ, PTPRK, PTPRM, PTPRU, PVR, PXN, RAB10, RAB11B, RAB13,
RAB21, RABAC1, RAC1, RAC2, RALA, RANGRF, RAP1A, RAP1B, RAP2B, RAP2C, RAPGEF2, RAPSN, RASGRP2, RDX, REXO2, RFC1, RGS14, RHO, RHOA, RHOB, RHOG, RHOU, RIGI, RIMBP2, RIMS1,
RIMS2, RIMS3, RIMS4, RND1, RND3, RPGRIP1L, RPH3A, RPL10A, RPL12, RPL13A, RPL18, RPL19, RPL22, RPL23, RPL27, RPL3, RPL30, RPL31, RPL37A, RPL38, RPL4, RPL5, RPL6, RPL7, RPL7A,
RPL8, RPL9, RPLP0, RPLP1, RPLP2, RPS10, RPS11, RPS13, RPS14, RPS15, RPS16, RPS17, RPS18, RPS19, RPS2, RPS29, RPS3, RPS3A, RPS4X, RPS5, RPS6KB1, RPS7, RPS8, RPS9, RRAS,
RRAS2, RSU1, RUSC1, S100A14, S100A7, SAMD4A, SARM1, SCAMP5, SCARB2, SCARF2, SCN1A, SCN1B, SCN2A, SCN4B, SCN5A, SCRIB, SDC1, SDC4, SDCBP, SDCCAG8, SEMA4C, SENP1, SEPTIN11, SEPTIN3, SGCA,
SH2D5, SH3GL1, SH3KBP1, SH3PXD2A, SH3PXD2B, SHANK1, SHANK2, SHANK3, SHARPIN, SHC4, SHISA9, SHROOM2, SHROOM3, SIGMAR1, SIPA1L1, SIRT2, SKAP1, SLC17A5, SLC17A6, SLC17A7, SLC17A8, SLC2A1, SLC30A3, SLC4A2, SLC5A1,
SLC6A17, SLC8A1, SLC9A1, SLX4, SMAD7, SMAGP, SMC5, SMPX, SNAP23, SNAP25, SNAP29, SNAPIN, SNCA, SNPH, SNTA1, SNTB1, SNTB2, SORBS1, SORBS3, SPECC1L, SPRY4, SPTAN1, SPTBN2, SPTBN4, SRCIN1,
SRGAP2, SRP68, SRPX2, SSPN, SSX2IP, STARD10, STARD8, STEAP1, STON2, STRN, STX16, STX1A, STX2, STX3, STXBP5, SV2A, SV2B, SV2C, SVIL, SVOP, SYMPK, SYN1, SYN2, SYN3, SYNDIG1,
SYNE2, SYNGR1, SYNGR3, SYNM, SYNPO, SYNPO2, SYNPR, SYP, SYT1, SYT10, SYT11, SYT12, SYT2, SYT3, SYT4, SYT5, SYT6, SYT7, SYT9, TADA1, TAMALIN, TANC1, TBC1D2, TBCD, TEC,
TEK, TES, TGFB1I1, TGFBR1, TGM1, TGM2, THEMIS, THY1, TIAM1, TJAP1, TJP1, TJP2, TJP3, TLN1, TLN2, TMEM163, TMEM204, TMEM235, TMEM240, TMEM47, TNC, TNK2, TNS1, TNS2, TNS3,
TNS4, TOR1A, TP73, TPM4, TPRG1L, TRAF4, TRIM9, TRIOBP, TRIP6, TRPC4, TRPC6, TRPV1, TRPV4, TSPAN4, TSPAN9, TULP1, TWF1, UBA1, UBN1, UNC13A, UNC13B, UNC13C, UTP15, UTRN, VAMP1,
VAMP2, VAMP3, VAMP5, VAMP7, VANGL2, VAPA, VASP, VAV1, VCL, VEZT, VIM, VWC2, VWC2L, WAS, WASF1, WASF2, WDR1, WNK3, WNK4, WTIP, XIRP1, XIRP2, XRCC4, YAP1, YBX3,
YES1, YWHAB, YWHAE, YWHAG, YWHAH, YWHAQ, YWHAZ, ZAP70, ZC4H2, ZFYVE21, ZNF185, ZNF384, ZNRF1, ZNRF2, ZYX

Link: http://amigo.geneontology.org/amigo/term/GO:0030054
